microRNA set: Slc12a7
Species: Mus musculus
Database: miEAA, miRTarBase mature

microRNAs (1):
- mmu-miR-324-3p
